Cell type: Cancer stem cells, Kidney
Species: Homo sapiens
Database: ScType database
Tissue: Kidney

Expressed markers (1):
EPCAM
